# Kidney-L2-Podocyte

Organism: Homo sapiens
Source: Enrichr library Azimuth 2023
Set type: marker genes of a cell type
Resource: https://azimuth.hubmapconsortium.org/

Genes (9):
- ADAMTS19 (ADAM metallopeptidase with thrombospondin type 1 motif 19)
- ARHGEF26 (Rho guanine nucleotide exchange factor 26)
- FMN2 (formin 2)
- NPHS1 (NPHS1 adhesion molecule, nephrin)
- NTNG1 (netrin G1)
- PTPRQ (protein tyrosine phosphatase receptor type Q)
- TARID (TCF21 antisense RNA inducing promoter demethylation)
- WT1 (WT1 transcription factor)
- ZNF804A (zinc finger protein 804A)
